Organism: Rattus norvegicus
Source: miEAA, miRTarBase mature

microRNAs (2):
rno-miR-1-3p rno-miR-16-5p

microRNA set: Kcnj2
